GO term: transketolase or transaldolase activity
Species: Homo sapiens
Database: Gene Ontology annotations
Description: Catalysis of the transfer of an aldehyde or ketonic group from one compound (donor) to another (acceptor).
Identifier: GO:0016744
Synonyms: transferase activity, transferring aldehyde or ketonic groups
Parent terms: is a transferase activity
Child terms with annotated genes: acetolactate synthase activity (1); transaldolase activity (1); transketolase activity (3)
Aspect: molecular function
Evidence codes: IEA electronic annotation

Genes annotated directly (2):
- TKTL1 (transketolase like 1): enables, IEA
- TKT (transketolase): enables, IEA

Further genes annotated to more specific terms (3):
HACL2, TKTL2, TALDO1
